Organism: Drosophila melanogaster
Source: Gene Ontology annotations
Aspect: molecular function
Evidence codes: IBA biological aspect of ancestor; IDA direct assay; IEA electronic annotation; IGI genetic interaction; IKR key residues; IMP mutant phenotype; ISS sequence or structural similarity

Genes annotated directly (24):
- AGO1 (Argonaute-1): enables, IDA PMID:16882972; IBA; IEA
- AGO2 (Argonaute 2): enables, IDA PMID:16271385; IBA; IEA
- AGO3 (Argonaute 3): enables, IDA (part of secondary piRNA processing; part of transposable element silencing by piRNA-mediated mRNA destabilization) PMID:25049272; ISS; IBA
- aub (aubergine): enables, IMP (has input dnc; part of piRNA-mediated gene silencing by mRNA destabilization; part of maternal mRNA clearance) PMID:26257181; ISS; IBA
- CG11269 (uncharacterized protein): enables, IEA
- CG12375 (uncharacterized protein): enables, ISS; IBA
- CG2124 (uncharacterized protein): enables, ISS
- CG2145 (uncharacterized protein): enables, IDA PMID:28139767; IMP (part of post-transcriptional gene silencing; part of negative regulation of lipid catabolic process; part of mRNA destabilization; occurs in endoplasmic reticulum; has input regucalcin) PMID:37803019; IEA; ISS; 1 more
- CG2972 (uncharacterized protein): enables, IEA; IBA
- CG32075 (uncharacterized protein): enables, ISS; IBA
- CG9117 (uncharacterized protein): enables, ISS
- Clp (Clipper): enables, IDA PMID:8943320
- Dcr-1 (Dicer-1): enables, IDA (part of pre-miRNA processing) PMID:27508495
- Dis3 (Dis3): enables, IDA PMID:27029730
- drosha (drosha): enables, IEA
- EndoG: enables, IDA PMID:19129189; IBA
- EndoU (Endoribonuclease U-specific): enables, IDA PMID:28139767; IGI with CG2145 (part of post-transcriptional gene silencing; part of negative regulation of lipid catabolic process) PMID:37803019; IEA; IBA
- IntS11 (Integrator 11): enables, IDA PMID:31530651; IDA PMID:31809743; ISS; IBA
- Ire1 (Inositol-requiring enzyme-1): enables, IMP PMID:16825573; IMP PMID:17170705; IDA PMID:17266933; IEA; 1 more
- piwi (P-element induced wimpy testis): enables, IDA PMID:16882972; ISS; IBA; IEA
- RNASEK (Ribonuclease kappa): enables, IEA; ISS
- Smg6 (Smg6): enables, ISS
- Swt1 (Swt1 RNA endoribonuclease): enables, ISS PMID:19127978
- Trax (Translin associated factor X): enables, IDA PMID:19661431; IBA

Genes annotated directly: enables, IBA (18):
- CG12917 (uncharacterized protein)
- CG14062 (uncharacterized protein)
- CG14118 (uncharacterized protein)
- CG14120 (uncharacterized protein)
- CG33346 (uncharacterized protein)
- CG3819 (uncharacterized protein)
- CG42360 (uncharacterized protein)
- CG6839 (uncharacterized protein)
- Cpsf73 (Cleavage and polyadenylation specificity factor 73)
- Regnase-1 (Regnase 1)
- RNaseX25 (Ribonuclease X25)
- Rtc1 (Rtc1)
- Sid (Stress induced DNase)
- Tengl1 (Testis EndoG-Like 1)
- Tengl2 (Testis EndoG-Like 2)
- Tengl3 (Testis EndoG-Like 3)
- Tengl4 (Testis EndoG-Like 4)
- Tudor-SN (Tudor staphylococcal nuclease)

Shown not to apply (1):
- trsn (translin): enables, IKR PMID:19661431

Further genes annotated to more specific terms (15):
CG13690 Dcr-2 Fen1 ldbr mldr Pop1 RNaseMRP:RNA RNaseP:RNA RNaseZ rnh1 Rpp14a Rpp14b Tsen2 Tsen34 zuc

GO term: RNA endonuclease activity
Catalysis of the cleavage of ester linkages within ribonucleic acid by creating internal breaks.
Identifier: GO:0004521
Synonyms: endoribonuclease activity
Parent terms: is a endonuclease activity; is a RNA nuclease activity
Child terms with annotated genes: ribonuclease MRP activity (1); tRNA-intron lyase activity (2); RNA endonuclease activity producing 5'-phosphomonoesters, hydrolytic mechanism (18); ribonuclease T2 activity (2)
